# Crosslinking of collagen fibrils

Organism: Homo sapiens
Source: miEAA, miRPathDB Reactome mature

microRNAs (2):
- hsa-miR-29a-3p
- hsa-miR-29b-3p
